Organism: Homo sapiens
Source: miEAA, miRWalk GO mature

microRNAs (45):
- hsa-let-7b-5p
- hsa-miR-1180-3p
- hsa-miR-1229-3p
- hsa-miR-124-3p
- hsa-miR-1256
- hsa-miR-125a-5p
- hsa-miR-126-3p
- hsa-miR-133a-3p
- hsa-miR-146a-5p
- hsa-miR-148b-3p
- hsa-miR-149-5p
- hsa-miR-155-5p
- hsa-miR-17-3p
- hsa-miR-17-5p
- hsa-miR-181a-5p
- hsa-miR-183-5p
- hsa-miR-186-5p
- hsa-miR-18a-5p
- hsa-miR-192-5p
- hsa-miR-200a-3p
- hsa-miR-200c-3p
- hsa-miR-204-5p
- hsa-miR-21-5p
- hsa-miR-215-5p
- hsa-miR-221-3p
- hsa-miR-222-3p
- hsa-miR-25-3p
- hsa-miR-26b-5p
- hsa-miR-30c-5p
- hsa-mir-31
- hsa-miR-31-5p
- hsa-miR-324-3p
- hsa-miR-328-3p
- hsa-miR-331-3p
- hsa-miR-335-5p
- hsa-miR-346
- hsa-miR-375-3p
- hsa-miR-484
- hsa-miR-584-5p
- hsa-miR-615-3p
- hsa-miR-769-5p
- hsa-miR-9-3p
- hsa-miR-92a-3p
- hsa-miR-98-5p
- hsa-miR-99b-3p

microRNA set: GO0007159 leukocyte cell cell adhesion
